# retinitis pigmentosa 108

Organism: Xenopus laevis
Source: Alliance of Genome Resources disease annotations
Evidence codes: IEA electronic annotation

A retinitis pigmentosa that is characterized by onset of symptoms later in life (fourth to fifth decades) and that has material basis in homozygous or compound heterozygous mutation in the SAXO6 gene on chromosome 12q15. Most affected individuals experience photophobia and reduced visual acuity, and funduscopy shows the typical changes of RP, with optic disc pallor, retinal vessel attenuation, and bone-spicule pigmentary changes in the midperiphery.

Associated genes (1):
- saxo6.L (stabilizer of axonemal microtubules 6 L homeolog): implicated via orthology, IEA based on SAXO6 (Hsa)

Identifier: DOID:0051101
Synonyms: RP108
Parent terms: is a autosomal recessive disease; is a retinitis pigmentosa
